rolandic
Homo sapiens, Harmonizome dataset GeneRIF Biological Term Annotations

Set type: biological term
Association: gene-biological term associations from literature-supported statements describing functions of genes
Measurement: association by literature curation

Genes (8):
- ATP1A2 (ATPase Na+/K+ transporting subunit alpha 2)
- ELP4 (elongator acetyltransferase complex subunit 4)
- GRIN2A (glutamate ionotropic receptor NMDA type subunit 2A)
- MT-ND3 (mitochondrially encoded NADH dehydrogenase 3)
- PRRT2 (proline rich transmembrane protein 2)
- RBFOX1 (RNA binding fox-1 homolog 1)
- RBFOX3 (RNA binding fox-1 homolog 3)
- SRPX2 (sushi repeat containing protein X-linked 2)
